# C19orf6

Organism: Homo sapiens
Source: Enrichr library BioPlex 2017
Set type: proteins that physically interact with the named protein or belong to its complex
Resource: http://bioplex.hms.harvard.edu/

Genes (10):
B3GALT2 GPR21 RNF185 SCGB1D2 SLC9D1 ST3GAL5 TMUB2 TNFRSF19 VMA12 YIPF3
